# Pou2f3 (POU domain, class 2, transcription factor 3)

Organism: Mus musculus
Source: RegNetwork

Targets (5):
Csnk2a1 Csnk2b Csnk2a2 LOC100047957 Mmp19
